Organism: Homo sapiens
Source: miEAA, miRBase Seed family mature

microRNAs (1):
- hsa-miR-367-5p

microRNA set: CUGUUGC
